# Lobular neoplasia

Organism: Homo sapiens
Source: Enrichr library Jensen DISEASES
Set type: genes associated with a disease
Resource: http://diseases.jensenlab.org/

Genes (13):
- BRCA1 (BRCA1 DNA repair associated)
- BRCA2 (BRCA2 DNA repair associated)
- CCL27 (C-C motif chemokine ligand 27)
- CD2BP2 (CD2 cytoplasmic tail binding protein 2)
- CTNND1 (catenin delta 1)
- ERBB2 (erb-b2 receptor tyrosine kinase 2)
- ESR1 (estrogen receptor 1)
- GPR137B (G protein-coupled receptor 137B)
- KRT5 (keratin 5)
- PGR (progesterone receptor)
- PIP (prolactin induced protein)
- PKHD1L1 (PKHD1 like 1)
- PPP3R1 (protein phosphatase 3 regulatory subunit B, alpha)
